Gene list: establishment of cell polarity (GO:0030010)
Species: Drosophila melanogaster
Database: FlyEnrichr library GO Biological Process GeneRIF
Set type: genes linked to the term through PubMed papers that mention both

Genes (19):
dsh, Tre1, Vang, fz, Septin2, nmo, mira, sca, grk, vas, Rok, cno, Rap1, Pkn, pk, Pdp1, aPKC, Septin5, Nek2
